Life stage: 537 min post first-cleavage Ce
Species: Caenorhabditis elegans
Database: WormBase development annotations
Description: The time period encompassing the 537th minute post first cleavage at 20 Centigrade with respect to Sulston's lineage tree.
Identifier: WBls:0000648
Parent terms: is a occurrent; is a C. elegans life stage occurring during 3-fold embryo; part of 3-fold embryo Ce

Genes expressed at this stage: WBPaper00040986 (56):
nhr-171, madf-10, rad-54.L2, zip-8, ges-1, nhr-69, attf-4, lsy-27, nhr-25, ceh-43, sdz-28, C50F7.5, R144.3, ceh-21, ama-1, lin-39, die-1, dsl-1, rbm-26, ceh-6, pgp-3, dhhc-10, cnd-1, myrf-2, ceh-41,
elt-6, nfyb-1, ceh-16, F21D5.9, cdc-5L, nhr-49, saeg-2, pha-4, nhr-23, nhr-68, moe-3, gadr-1, C25D7.10, lin-26, elt-1, cep-1, eor-1, alr-1, ttx-3, sup-37, egl-27, glp-1, tps-2, mnm-2, egl-5,
mab-5, swsn-7, unc-130, pal-1, fkh-4, tbx-8
